lateral ganglionic eminence
Mus musculus, Alliance of Genome Resources curated wild-type expression

Identifier: EMAPA:37470
Parent terms: is a ganglionic eminence
Child terms with annotated genes: lateral ganglionic eminence mantle zone (39); lateral ganglionic eminence marginal zone (12); lateral ganglionic eminence subventricular zone (56); lateral ganglionic eminence ventricular zone (51)
Aspect: anatomical structure

Genes expressed here (195):
- Sox6: (TS22, RNA in situ) PMID:35175194; (TS20, RNA in situ) PMID:35175194
- Lhx2 (LIM homeobox protein 2): (TS23, RNA in situ) PMID:19386638
- Rapgef5 (Rap guanine nucleotide exchange factor (GEF) 5): (TS21, RNA in situ) PMID:27798109
- Esrrg: (TS23, RNA in situ) PMID:19386638; (TS23, RNA in situ) PMID:19030180
- Aldh1a3: (TS21, RNA in situ) PMID:10906479; (TS21, RT-PCR) PMID:26511239; 5 more
- Prok2: (TS23, RNA in situ) PMID:19386638
- Sparc: (TS21, immunohistochemistry) PMID:18366138
- Fut4: (TS23, immunohistochemistry) PMID:31699896; (TS22, immunohistochemistry) PMID:21385876
- Robo1: (TS20, immunohistochemistry) PMID:19366869
- Col4a1: (TS22, immunohistochemistry) PMID:29380551
- Penk: (TS26, RT-PCR) PMID:26511239
- Lhx6: (TS25, RNA in situ) PMID:10479690; (TS20, RNA in situ) PMID:11050125; 6 more
- Calb1: (TS20, immunohistochemistry) PMID:18448089
- Neurog1: (TS20, RNA in situ) PMID:11003836; (TS24, RNA in situ) PMID:11003836
- Fzd3: (TS20, RNA in situ) PMID:17582687
- Nrg1: (TS21, RNA in situ) PMID:15473965
- Robo2: (TS21, immunohistochemistry) PMID:18054781; (TS20, immunohistochemistry) PMID:19366869
- Ptprz1: (TS20, RNA in situ) PMID:35175194; (TS22, RNA in situ) PMID:35175194
- Pax6: (TS23, RNA in situ) PMID:19386638; (TS21, RNA in situ) PMID:17804629; 9 more
- Dcx: (TS23, immunohistochemistry) PMID:31699896
- Zfp503: (TS20, immunohistochemistry) PMID:23684982; (TS21, western) PMID:23684982; 4 more
- Tcf4: (TS23, RNA in situ) PMID:19386638; (TS20, RNA in situ) PMID:35175194
- AI606473: (TS22, RNA in situ) PMID:27798109
- Npy: (TS21, immunohistochemistry) PMID:19177517
- Tshz2: (TS23, RNA in situ) PMID:19386638
- Foxp2: (TS23, RNA in situ) PMID:19386638
- Cntfr: (TS22, immunohistochemistry) PMID:12629177
- Ebf1: (TS23, RNA in situ) PMID:19386638; (TS21, RT-PCR) PMID:26511239; 6 more
- Cux2: (TS23, RNA in situ) PMID:19386638; (TS20, RNA in situ) PMID:15238450
- Rxra: (TS21, RT-PCR) PMID:30146317
- Dlx2: (TS20, knock-in reporter) PMID:11060228; (TS20, knock-in reporter) PMID:12902388; 24 more
- Rbp1: (TS20, immunohistochemistry) PMID:12930780
- Fzd1: (TS20, RNA in situ) PMID:17582687
- Tubb3: (TS20, immunohistochemistry) PMID:15371303
- C2cd3: (TS22, knock-in reporter) PMID:34211969
- Erbb4: (TS23, RNA in situ) PMID:15473965; (TS21, RNA in situ) PMID:15473965; 1 more
- Epha3: (TS21, immunohistochemistry) PMID:15892098
- Otx2: (TS20, RNA in situ) PMID:19030180; (TS23, RNA in situ) PMID:19386638; 1 more
- Gli1: (TS23, RNA in situ) PMID:19386638; (TS23, RNA in situ) PMID:19030180
- Tle1: (TS21, RNA in situ) PMID:22735158
- Ap4m1: (TS24, RNA in situ) PMID:19559397
- Dlk1: (TS20, RNA in situ) PMID:35175194; (TS21, RT-PCR) PMID:26511239; 1 more
- Rack1: (TS21, immunohistochemistry) PMID:16414032; (TS21, RNA in situ) PMID:16414032
- Arx: (TS20, immunohistochemistry) PMID:12379852; (TS26, immunohistochemistry) PMID:12379852; 6 more
- Rmst: (TS20, RNA in situ) PMID:35175194
- Fzd7: (TS20, RNA in situ) PMID:17582687
- Nkx6-2: (TS20, RNA in situ) PMID:35175194; (TS23, RT-PCR) PMID:29161354; 2 more
- Plagl1: (TS20, RNA in situ) PMID:16193498; (TS20, immunohistochemistry) PMID:16193498
- Slc8a1: (TS23, RNA in situ) PMID:21862448
- Diaph1: (TS22, RNA in situ) PMID:24781755; (TS20, RNA in situ) PMID:24781755
- Foxp1: (TS23, RNA in situ) PMID:19386638
- Sox11: (TS23, RNA in situ) PMID:19386638; (TS23, RNA in situ) PMID:19030180
- Syt6: (TS22, RNA in situ) PMID:30635555
- Zfp521: (TS23, RNA in situ) PMID:19386638
- Lmo1: (TS23, RNA in situ) PMID:19386638
- Mki67 (antigen identified by monoclonal antibody Ki 67): (TS20, immunohistochemistry) PMID:19007770; (TS20, immunohistochemistry) PMID:11731457; 6 more
- Id4: (TS23, RNA in situ) PMID:19386638; (TS23, RNA in situ) PMID:19030180
- Slc1a3: (TS22, RNA in situ) PMID:35175194; (TS20, RNA in situ) PMID:35175194
- Fzd8: (TS20, RNA in situ) PMID:17582687; (TS20, RNA in situ) PMID:18799682; 3 more
- Trio: (TS22, RNA in situ) PMID:30177526; (TS20, RNA in situ) PMID:30177526
- Sox1: (TS23, RNA in situ) PMID:19386638
- Foxg1: (TS23, RNA in situ) PMID:19030180; (TS20, immunohistochemistry) PMID:21368052
- Gadd45g: (TS20, RNA in situ) PMID:35175194
- Sfrp1: (TS22, RNA in situ) PMID:11335128
- Nkx2-1: (TS22, RT-PCR) PMID:18799682; (TS23, RT-PCR) PMID:29161354
- Hmgn2: (TS23, immunohistochemistry) PMID:31699896
- Ackr3: (TS21, RNA in situ) PMID:21220100; (TS20, RNA in situ) PMID:20681075
- Glcci1: (TS24, RNA in situ) PMID:28744915; (TS26, immunohistochemistry) PMID:28744915; 5 more
- Notch1: (TS22, immunohistochemistry) PMID:12629177
- Tead1: (TS24, immunohistochemistry) PMID:39557142; (TS22, immunohistochemistry) PMID:39557142; 1 more
- Boc: (TS20, RNA in situ) PMID:18799682; (TS22, RT-PCR) PMID:18799682; 1 more
- Plag1: (TS20, RNA in situ) PMID:16193498
- Gsx1: (TS22, RNA in situ) PMID:34321999; (TS23, RNA in situ) PMID:19386638
- Sp9 (trans-acting transcription factor 9): (TS23, RNA in situ) PMID:19030180; (TS23, RNA in situ) PMID:19386638; 2 more
- Neurog2 (neurogenin 2): (TS20, RNA in situ) PMID:12930780
- Fzd2: (TS20, RNA in situ) PMID:17582687
- Ikzf2: (TS26, immunohistochemistry) PMID:31712124; (TS27, immunohistochemistry) PMID:31712124; 3 more
- Aspm: (TS22, RNA in situ) PMID:12355089; (TS24, RNA in situ) PMID:12355089
- Lrrc14: (TS26, RNA in situ) PMID:19720120; (TS22, RNA in situ) PMID:19720120
- Sox2: (TS22, immunohistochemistry) PMID:39557142; (TS22, immunohistochemistry) PMID:34772946; 3 more
- Nr2f2: (TS20, RNA in situ) PMID:35175194; (TS22, immunohistochemistry) PMID:19160499; 6 more
- Foxp4: (TS23, RNA in situ) PMID:19386638
- Emx2: (TS23, RNA in situ) PMID:19030180; (TS20, RNA in situ) PMID:10625551
- Shtn1 (shootin 1): (TS20, immunohistochemistry) PMID:30332643; (TS22, immunohistochemistry) PMID:30332643; 1 more
- Maf: (TS20, RNA in situ) PMID:35175194
- Ipo8: (TS20, RNA in situ) PMID:30042658; (TS26, RNA in situ) PMID:30042658; 1 more
- Dlx6: (TS23, RNA in situ) PMID:19386638; (TS23, RNA in situ) PMID:19030180; 1 more
- Nos1: (TS20, immunohistochemistry) PMID:28974418; (TS22, immunohistochemistry) PMID:24155296
- Foxj1: (TS26, RNA in situ) PMID:21697387; (TS28, RNA in situ) PMID:21697387; 5 more
- Meis1: (TS23, RNA in situ) PMID:19386638; (TS23, RNA in situ) PMID:19030180; 3 more
- Meis2 (Meis homeobox 2): (TS23, RNA in situ) PMID:19386638; (TS23, RNA in situ) PMID:19030180; 1 more
- Adora2a: (TS26, RT-PCR) PMID:26511239
- Nr2f1: (TS20, immunohistochemistry) PMID:19160499; (TS22, immunohistochemistry) PMID:19160499; 6 more
- Stmn2: (TS20, RNA in situ) PMID:9876181
- Egfr: (TS24, immunohistochemistry) PMID:16766711
- Fzd4 (frizzled class receptor 4): (TS20, RNA in situ) PMID:17582687
- Gbx2: (TS23, RNA in situ) PMID:19386638
- Arl4d: (TS22, RNA in situ) PMID:34321999
- Rarb: (TS21, RNA in situ) PMID:26511239
- Ikzf1: (TS22, RT-PCR) PMID:18799682; (TS21, RNA in situ) PMID:26511239
- Olig2: (TS23, RNA in situ) PMID:19030180; (TS20, RNA in situ) PMID:12837627; 2 more
- Igfbp5: (TS22, RNA in situ) PMID:35175194
- Slit2: (TS22, RNA in situ) PMID:30177526
- Nes: (TS21, immunohistochemistry) PMID:30697732; (TS22, immunohistochemistry) PMID:17111379
- E2f1: (TS20, RNA in situ) PMID:35175194
- Vax1: (TS21, RNA in situ) PMID:9636075; (TS23, RNA in situ) PMID:19386638; 3 more
- Mbip: (TS22, RT-PCR) PMID:18799682
- Cdca7: (TS21, RNA in situ) PMID:28583079; (TS20, immunohistochemistry) PMID:28583079; 2 more
- Rtn1: (TS20, RNA in situ) PMID:12036513; (TS20, immunohistochemistry) PMID:12036513
- Gad2 (glutamic acid decarboxylase 2): (TS22, RNA in situ) PMID:35175194; (TS22, RNA in situ) PMID:30635555; 5 more
- Pdgfrb: (TS23, immunohistochemistry) PMID:25391964
- Tac1: (TS23, RNA in situ) PMID:19030180; (TS26, RT-PCR) PMID:26511239
- Vma22: (TS21, RNA in situ) PMID:16378758
- Hmga2: (TS22, RNA in situ) PMID:35175194; (TS20, RNA in situ) PMID:35175194
- St18: (TS20, RNA in situ) PMID:24214099
- Sst: (TS21, immunohistochemistry) PMID:19177517
- Ezr: (TS21, RNA in situ) PMID:15465499
- Fgf3: (TS21, RNA in situ) PMID:26511239; (TS21, RT-PCR) PMID:26511239
- Gbx1: (TS23, RNA in situ) PMID:19386638
- Zswim5: (TS22, RT-PCR) PMID:18799682
- Rorb: (TS23, RNA in situ) PMID:19386638; (TS23, RNA in situ) PMID:19030180
- Drd2: (TS26, RT-PCR) PMID:26511239; (TS23, RNA in situ) PMID:19030180
- Mab21l1: (TS20, RNA in situ) PMID:10349626; (TS22, RNA in situ) PMID:10349626
- Ephb1 (Eph receptor B1): (TS20, RNA in situ) PMID:10625551
- Gsx2: (TS22, RNA in situ) PMID:34321999; (TS22, RNA in situ) PMID:11060228; 6 more
- Bcl11b: (TS21, RNA in situ) PMID:26511239; (TS21, RT-PCR) PMID:26511239; 1 more
- Otx1: (TS20, RNA in situ) PMID:8101484
- Fras1: (TS20, RNA in situ) PMID:32333816
- Fscn1 (fascin actin-bundling protein 1): (TS20, RNA in situ) PMID:15465486; (TS22, RNA in situ) PMID:15465486
- Hes5: (TS21, RNA in situ) PMID:22735158; (TS20, RNA in situ) PMID:19030180; 2 more
- Mir124a-1hg: (TS20, RNA in situ) PMID:35175194
- Myt1l: (TS21, RNA in situ) PMID:27798109; (TS20, RNA in situ) PMID:24214099
- Sp8: (TS21, RNA in situ) PMID:17509151; (TS23, immunohistochemistry) PMID:22791192; 6 more
- Lmo3: (TS23, RNA in situ) PMID:19386638
- Dlx1: (TS22, RNA in situ) PMID:30635555; (TS22, RNA in situ) PMID:12379852; 12 more
- Dlx5: (TS20, RNA in situ) PMID:19030180; (TS23, RNA in situ) PMID:19386638; 2 more
- Gad1 (glutamate decarboxylase 1): (TS23, immunohistochemistry) PMID:16378758; (TS21, immunohistochemistry) PMID:16378758; 4 more
- Sox4: (TS23, RNA in situ) PMID:19386638
- Six3 (sine oculis-related homeobox 3): (TS20, RNA in situ) PMID:12925582; (TS20, RNA in situ) PMID:8575305; 4 more
- Zfhx3: (TS23, RNA in situ) PMID:19386638; (TS23, RNA in situ) PMID:19030180
- Robo3: (TS21, immunohistochemistry) PMID:30697732; (TS20, immunohistochemistry) PMID:19366869
- Ntn1: (TS22, RNA in situ) PMID:21545793; (TS22, RNA in situ) PMID:30177526; 2 more
- Adamts5: (TS22, RT-PCR) PMID:18799682
- Eomes: (TS23, immunohistochemistry) PMID:31699896
- Lmo4: (TS23, RNA in situ) PMID:19030180; (TS22, RNA in situ) PMID:10512198
- Gli3: (TS20, RNA in situ) PMID:16957084
- Tle4: (TS23, RNA in situ) PMID:19386638; (TS23, RNA in situ) PMID:19030180; 2 more
- Nme1 (NME/NM23 nucleoside diphosphate kinase 1): (TS22, RNA in situ) PMID:17033939; (TS22, immunohistochemistry) PMID:17033939
- Dach1 (dachshund family transcription factor 1): (TS20, RNA in situ) PMID:11025202
- Zfp536: (TS22, RNA in situ) PMID:27798109
- Prune1: (TS22, immunohistochemistry) PMID:17033939; (TS22, RNA in situ) PMID:17033939
- Insm1: (TS21, RNA in situ) PMID:18205207; (TS22, RNA in situ) PMID:18205207; 1 more
- Tshz1: (TS23, RNA in situ) PMID:19386638; (TS23, RNA in situ) PMID:19030180
- Shisa2: (TS20, RNA in situ) PMID:17481602
- Pbx1: (TS20, RNA in situ) PMID:19030180; (TS23, RNA in situ) PMID:19386638; 1 more
- Spire2: (TS22, RNA in situ) PMID:20723621; (TS25, RNA in situ) PMID:20723621
- Slit1: (TS22, RNA in situ) PMID:10433822
- Rara: (TS21, RT-PCR) PMID:26511239
- Ascl1: (TS23, RNA in situ) PMID:19030180; (TS23, RNA in situ) PMID:19386638; 15 more
- Nkx2-2: (TS21, RNA in situ) PMID:17804629
- Zcchc24 (zinc finger, CCHC domain containing 24): (TS22, RNA in situ) PMID:34321999
- Isl1: (TS22, RNA in situ) PMID:30635555; (TS21, RT-PCR) PMID:26511239; 5 more
- Etv1: (TS23, RNA in situ) PMID:19030180; (TS23, RNA in situ) PMID:19386638; 4 more
- Srcin1: (TS23, RT-PCR) PMID:29161354
- Cul5: (TS22, knock-in reporter) PMID:30269386
- Pou3f4: (TS23, RNA in situ) PMID:19386638; (TS23, RNA in situ) PMID:19030180
- Tsc22d4: (TS20, RNA in situ) PMID:15895388
- Fabp7: (TS22, immunohistochemistry) PMID:28674667
- Cxcr4: (TS24, immunohistochemistry) PMID:21220100
- Sowaha: (TS22, RT-PCR) PMID:18799682
- Slc18a2: (TS22, RNA in situ) PMID:34321999
- Myt1: (TS20, RNA in situ) PMID:24214099
- Gpr26: (TS22, RNA in situ) PMID:27798109
- Rxrg: (TS20, RNA in situ) PMID:19030180
- Olig1: (TS23, RNA in situ) PMID:19030180
- Casp3: (TS24, immunohistochemistry) PMID:18260139; (TS22, immunohistochemistry) PMID:29184203; 1 more
- Prickle1: (TS24, RNA in situ) PMID:23420014; (TS23, RNA in situ) PMID:23420014; 1 more
- Pcdh19: (TS20, RNA in situ) PMID:16682261
- Ncoa2: (TS21, immunohistochemistry) PMID:11675124
- Pbx3: (TS23, RNA in situ) PMID:19386638
- Efna5: (TS22, immunohistochemistry) PMID:19576892; (TS22, immunohistochemistry) PMID:20738842; 4 more
- Epha5 (Eph receptor A5): (TS23, knock-in reporter) PMID:19326470; (TS21, knock-in reporter) PMID:19326470
- Dbx1 (developing brain homeobox 1): (TS20, RNA in situ) PMID:12036513
- Vim (vimentin): (TS23, immunohistochemistry) PMID:25391964
- Ube2i: (TS20, RNA in situ) PMID:11025202
- Fezf1: (TS23, RNA in situ) PMID:19386638
- Cxcl14: (TS20, RNA in situ) PMID:35175194
- Tle3: (TS21, RNA in situ) PMID:22735158
- Peg3: (TS23, RNA in situ) PMID:19386638
- Helt: (TS20, RNA in situ) PMID:15071116; (TS21, RNA in situ) PMID:15071116
- Pou3f1: (TS23, RNA in situ) PMID:19386638; (TS23, RNA in situ) PMID:19030180; 1 more
- Drd1: (TS26, RT-PCR) PMID:26511239
- Sall3: (TS20, RNA in situ) PMID:19030180; (TS23, RNA in situ) PMID:19030180
- Fzd5: (TS22, RNA in situ) PMID:11335128
- Lncbar: (TS24, RNA in situ) PMID:35020876

Further genes annotated to more specific terms (41):
Bcl11a, Btbd9, Ccnd1, Ccnd2, Cenpf, Cntnap2, Dact1, Dlx6os1, Ednrb, Egr3, Epha4, Epop, Etv5, Flrt2, Gucy1a1, Gucy1b1, Hes1, Hey1, Ina, Lhx8, Map2k5, Mapt, Mef2c, Mest, Mllt11,
Mpped2, Mt3, Nos2, Nr2e1, Nrarp, Nrp2, Pcsk1n, Pitrm1, Pkdcc, Pou3f2, Pou3f3, Prc1, Ptprd, Ptx3, Sema3f, Ube2c
